Organism: Homo sapiens
Source: Enrichr library GO Molecular Function 2026
Set type: genes annotated to a Gene Ontology molecular function
Resource: http://www.geneontology.org/

Genes (13):
- ALDH18A1 (aldehyde dehydrogenase 18 family member A1)
- ALDH1A2 (aldehyde dehydrogenase 1 family member A2)
- ALDH1A3 (aldehyde dehydrogenase 1 family member A3)
- ALDH2 (aldehyde dehydrogenase 2 family member)
- ALDH3A1 (aldehyde dehydrogenase 3 family member A1)
- ALDH3A2 (aldehyde dehydrogenase 3 family member A2)
- ALDH3B1 (aldehyde dehydrogenase 3 family member B1)
- ALDH3B2 (aldehyde dehydrogenase 3 family member B2)
- ALDH4A1 (aldehyde dehydrogenase 4 family member A1)
- ALDH6A1 (aldehyde dehydrogenase 6 family member A1)
- ALDH9A1 (aldehyde dehydrogenase 9 family member A1)
- FAR1 (fatty acyl-CoA reductase 1)
- FAR2 (fatty acyl-CoA reductase 2)

Set: Oxidoreductase Act, Acting on the Aldehyde or Oxo Group of Donors, NAD or NADP as Acceptor (GO:0016620)
